Organism: Danio rerio
Source: Alliance of Genome Resources disease annotations
Evidence codes: IEA electronic annotation

Associated genes (2):
- ngfa (nerve growth factor a (beta polypeptide)): marker via orthology, IEA based on Ngf (Rno)
- ngfb (nerve growth factor b (beta polypeptide)): marker via orthology, IEA based on Ngf (Rno)

Disease: separation anxiety disorder
An anxiety disorder that involves the feeling of excessive and inappropriate levels of anxiety over being separated from a person to whom the individual has a strong emotional attachment or place.
Identifier: DOID:10685
Synonyms: separation anxiety
Parent terms: is a anxiety disorder; is a Neurodevelopmental Disorders
